# Myofibroblasts

Organism: Rattus norvegicus
Source: miEAA, miRWalk Organs mature

microRNAs (3):
- rno-miR-132-3p
- rno-miR-21-5p
- rno-miR-31a-5p
